Set: GOBP_POLYOL_METABOLIC_PROCESS
Species: Homo sapiens
Database: MSigDB 2026.2.Hs, GO biological process
Description: polyol metabolic process
Exact source: GO:0019751

Members (95):
ABCA2 ACER1 ACER2 ACER3 ADCYAP1R1 AGK AKR1B1 ANGPTL3 ASAH1 ASAH2 ASAH2B AVPR1B CD244 COQ2 COQ3 CYP24A1 CYP27A1 CYP27B1 CYP2R1 CYP3A4 DEGS2 DHFR DHFRP1 GALR2 GBA1
GCH1 GK GK2 GK5 GOT1 GPD2 GPER1 IMPA1 IMPA2 INPP4A INPP4B INPP5A INPP5B INPP5J IP6K1 IP6K2 IP6K3 IPMK IPPK ISYNA1 ITPK1 ITPKA ITPKB ITPKC LEP
LHCGR MINPP1 MIOX NAAA NOS3 NTSR1 NUDT10 NUDT11 NUDT3 NUDT4 NUDT4B OCRL P2RY1 P2RY6 PCBD1 PCBD2 PCK1 PGP PLCB1 PLEK PLPP1 PLPP2 PLPP3 PPIP5K1 PPIP5K2
PRKG2 PTH PTH1R PTS QDPR SCP2 SGPP1 SGPP2 SNCA SORD SPHK1 SPHK2 SPR SPTLC1 SPTLC2 SPTLC3 SPTSSA SPTSSB SYNJ1 TKFC
